# nuclear exosome targeting complex

Organism: Canis lupus familiaris
Source: Gene Ontology annotations
Aspect: cellular component
Evidence codes: IBA biological aspect of ancestor; IEA electronic annotation

A protein-containing complex that functions with the RNA exosome and contributes to the degradation of abberant transcripts.

Genes annotated directly (3):
- ZCCHC8 (zinc finger CCHC-type containing 8): part of, IEA
- RBM7 (RNA binding motif protein 7): part of, IBA
- MTREX (Mtr4 exosome RNA helicase): part of, IEA

Identifier: GO:0062141
Synonyms: NEXT complex
Parent terms: is a nuclear protein-containing complex
